Transcription factor: SOX11 (SRY-box transcription factor 11)
Species: Homo sapiens
Database: ChEA3 tissue library, adipose
Content: genes co-expressed with the factor in samples of this tissue

Co-expressed genes (300):
MARCKSL1P2, TUBGCP4, BCL10, TMEM68, LRRN1, CTD-2026D20.3, BRDT, RPP38, RPL29P33, RP11-603B24.1, TPT1P9, ANKRD45, NEMP2, C12orf56, SAMD14, PRICKLE3, PLPP2, CABLES2, TPK1, CD200R1, ZNF594, MBOAT1, ZKSCAN2, GSG1L, HPGDS,
RNGTT, RBM14, GTF2H2C, SERTAD3, AMZ2P1, FNBP1, MIER2, IQCE, ZNF254, CPSF2, RPUSD4, GGPS1, MAP3K4, GFOD1, DENND5B, COQ5, APAF1, STAMBPL1, L3MBTL2, PRKAG2, ARHGAP32, ARMCX4, MPPE1, PDGFA, BTN3A2,
D2HGDH, ZFX, SKIC2, BAG1, TCP11L2, LSM10, COG5, SPPL3, TBCK, NOL3, B9D2, DMGDH, SHANK1, MYOG, SETBP1, GAN, KATNAL1, WDR7, MORC3, HOXB4, TRIM72, STAG2, PDGFRL, SHOX, GTF2A1,
MS4A10, KCNA2, LLNLF-187D8.1, RP4-569D19.5, PARD6B, RP11-38O23.4, GDPGP1, PCDHB1, MARVELD3, RIPPLY3, ZNF66, STRIP2, CDH7, SLC15A1, PAK3, KIAA1210, RP11-93O17.2, GJD2, ZNF70, UBTFL9, ZNF578, SLITRK5, RP11-628J14.1, SPATA4, RPS2P45,
RP11-473P24.2, CELF4, PCNX2, SHISA2, HMGN1P14, RPS3AP46, AC091493.1, PGBD4, RP11-43P5.1, ZNF527, SPATA17, RAD51C, GPR35, KCNJ3, RP11-334E6.2, SYT12, AC006509.7, FGF18, ZNF280B, CELF5, GPR85, RBBP4, BCDIN3D, TNFRSF13C, CD47,
MYO15A, RPGRIP1, HNF1B, RP11-350G24.2, CFAP157, CTD-2062F14.2, ELAVL3, GBP1P1, GRM3, CNKSR2, RP11-480O10.2, FAM234B, ERCC4, CYCSP35, MIR1915HG, PPM1N, EGLN3, STK31, CCR4, PRRT2, ASB15, BTBD9, PCDHB9, SLC60A2P1, KCNMB1,
SDC3, CACNA1A, LRRC4C, LANCL3, PPIL6, CNR2, TIMM50, VPS35, SKIDA1, ZNF284, COA6, LRRC37A, ZNF414, PPIAL4G, FGF8, CLK4, AFMID, ALG14, TRIM59, ZSWIM1, PITX1, RP5-994D16.11, RNASEH2B, TOX4, CPEB1,
SYT14, CDKL1, SLC26A4, MMACHC, RAD52, CTD-2369P2.10, CDC42SE1, RSPRY1, GINS4, CTSLP2, WNT3, BTBD7P1, B3GAT2, MOGAT3, LRRC69, CPNE5, EMX2, DCLRE1C, ADH6, RIC3, CCNI2, SLC25A48, AC073055.2, MPZL3, RND2,
DPP6, EFR3B, NCAM1, C16orf54, MARVELD2, TBC1D10B, KCNMB4, DNMT3A, SRCIN1, MIA2, SLC30A7, ANKS1B, MYO3B, PIGX, OSBPL6, RP11-217O12.1, ZNF100, SYCP3, GRIN2A, VRK2, GPATCH2, RSRC1, INTS6, GABBR2, DPF3,
KXD1, SUZ12P1, NPFFR1, ZNF688, CD3G, SAMD12, RP11-354K4.1, HEPACAM, ZNF268, TIAL1, AMER3, SLX4IP, MIR9-1HG, MIMS1, SCUBE1, PTGIR, PCSK6, WDR31, RUNX3, FAM110B, LDLRAD4, NTNG1, ZNF570, SENP2, CYP1A2,
ONECUT2, METTL2A, TSC1, ZNF652, U2AF1L4, HINFP, TBR1, NUDT6, ANK3, SFI1, ZBTB20, PRRG3, PDZD7, GMFB, HAUS5, SERAC1, VRK3, AC000367.1, CEP41, MTHFD2P1, CHST5, ZNF333, BMPR1B, MAFF, SLC3A1,
TRIM41, SHROOM1, KLF15, MIXL1, MEMO1, RP11-229P13.2, KBTBD7, ARID3A, TTC39C, EYA1, FAM110D, IL5RA, ZNF286B, RP11-113I24.1, OCLN, TBC1D7, RP11-617J18.1, KAT7, SLC41A2, FAM76A, RBM41, ZNF546, NMD3, PIGR, SULT1A1
